# ZNF197 (zinc finger protein 197)

Organism: Homo sapiens
Source: ChEA3, Enrichr query co-occurrence library
Content: the 300 genes that most often appear with the factor in gene lists submitted for enrichment analysis

Co-occurring genes (297):
EGR1, NCOA3, LCOR, CHD6, CHD9, CTDSP2, ZNF91, FRYL, SENP7, TCF12, BRWD1, NIPBL, ZKSCAN1, EFNA2, PRKACB, ERBIN, ZNF644, ZNF148, TRAF3, N4BP2L2, ZNF260, CCNT2, PXDN, ATRX, LRIG1,
EPRS1, FEM1C, TCF7L2, USP47, PHIP, ZNF160, SMCHD1, TMF1, POLR1G, FNDC3A, ZNF451, ZNF268, POLR1B, BCLAF1, SRCAP, HHAT, LPP, PIGU, PPP1R12A, SMAD5, SREK1, BBX, BAZ2B, HOOK3, MBNL2,
ZNF292, ZNF302, MELTF, ARHGAP5, PBRM1, IL6ST, DLGAP5, SMIM29, ADD3, COLEC11, HOOK2, DICER1, ZNF84, ITM2C, ATM, EEA1, ARID4B, NKTR, NF1, TP53INP1, JMJD1C, ARID4A, TNPO1, SMAD4, MBNL1,
ZFX, CREB1, ATF3, VPS54, ATP11B, BHLHE40, ZNF83, PRNP, CCNG2, ANKRD12, MIB1, MAN1A2, DNAJB4, RERE, FZD9, CLASP2, KIDINS220, ZFYVE16, MGAM, DMTF1, LUC7L3, PHF20L1, KLHL24, DST, RANBP2,
DDR2, TRIM33, PDS5B, TNRC6B, NRIP1, ZNF227, NR3C1, SETD2, MATR3, KMT5B, FER, KLF3, SMARCAD1, TIA1, PRP4K, ZNF24, JAK2, BTG2, INSL6, DBT, KDM5A, TNKS, SPAG9, HIF1A, CAPN7,
ACAP2, ZBTB11, ZMYM2, GNPDA1, HELZ, ZHX1, FBXO11, RO60, HNRNPU, KIF1B, RSF1, ATAD2B, SOS2, CHD1, HMGCS1, RSBN1, JUN, ETNK1, DENND5B, TRIP11, ZNF226, ZNF654, ZZZ3, ARID2, TLE4,
CEP350, MED23, AFF4, LARP4, RFX3, TXNIP, HP1BP3, RBAK, AKAP13, RASA1, SLC4A7, SETBP1, ZBTB41, PHC3, KRCC1, SNX13, KMT2A, CREBRF, PDPK1, ZEB2, AKAP9, AURKB, BPTF, TOP2B, PAK2,
VPS13B, XRN1, MINDY2, TOGARAM1, PIBF1, FYN, ZNF566, TASOR, ZNF430, MKLN1, TET2, PKN2, ZMYM4, MAP4K5, EPM2AIP1, PIK3R1, ZNF445, EDRF1, ZNF627, ZBTB44, BMPR2, AKT3, LRP6, CHD2, ARID5B,
MON2, FNIP1, SACS, RICTOR, MORC3, GLS2, PGAP1, TSC22D2, NEDD4, LYST, TENT4A, PIK3C3, ZNF33A, MDM4, GDNF, PNISR, CREBZF, SLFN5, PJA2, ZNF12, ZNF493, ATOSA, MTF2, ZNF638, VPS13C,
CDK17, SEL1L, PPM1A, TRPS1, ZNF615, PKN1, ZFHX3, REV3L, CAND1, ZNF253, ZNF721, KLF12, PPIP5K2, SRSF11, DPYSL2, NIN, RREB1, ZNF224, ADAM10, TAOK1, UBXN7, EDEM3, CFLAR, ITPRID2, TTC14,
DENND4C, CREB5, DHX8, PMEPA1, ZBTB38, RUFY2, RAPGEF6, SCAF11, ZNF606, ZNF254, ZNF195, SF3B1, ZFP30, MBD1, RPS6KA3, UTRN, ZMIZ1, ZNF432, ZNF507, POLI, RBM39, SECISBP2L, CAMSAP2, KMT2C, RUFY3,
ZNF112, UBE3A, RDX, KLHL28, ATXN1, ARB2A, JMY, MAP3K1, PAXBP1, MAP4K3, ZNF800, ELF2, PDLIM5, UBA6, CRBN, NEK1, NFAT5, RBM5, SERINC1, DAAM1, ATP13A3, PPP6R3
